autosomal recessive congenital indifference to pain
Saccharomyces cerevisiae S288C, Alliance of Genome Resources disease annotations

A neuropathy characterized by complete absence of pain perception with no impairment of other sensory, motor, or autonomic modalities that has material basis in homozygous or compound heterozygous loss-of-function mutation in the SCN9A gene on chromosome 2q24. Hyposmia or anosmia is also common.

Identifier: DOID:0070688
Synonyms: asymbolia for pain; CHANNELOPATHY-ASSOCIATED CONGENITAL INSENSITIVITY TO PAIN, AUTOSOMAL RECESSIVE; CIP; Congenital Analgesia, Autosomal Recessive; congenital indifference to pain, autosomal recessive
Parent terms: is a autosomal recessive disease; is a neuropathy; is a Channelopathies; is a Congenital Pain Insensitivity
Evidence codes: IEA electronic annotation

Associated genes (1):
- CCH1 (calcium channel protein CCH1): implicated via orthology, IEA based on SCN9A (Hsa)
